Relations of Homo sapiens SIGLEC16 in curated interaction databases, through Pathway Commons

SIGLEC16 interacts with SIGLEC10 (IntAct/BioGRID) [PMID 28514442, 33961781].